# Curved linear dimple below the lower lip

Organism: Homo sapiens
Source: Human Phenotype Ontology gene annotations

Genes with this phenotype in their diseases (1):
- FGD1 (FYVE, RhoGEF and PH domain containing 1): Aarskog-Scott syndrome, X-linked (OMIM:305400, 6/11)

Identifier: HP:0002055
Parent terms: is a Abnormal lower lip morphology
